GO term: oxidative phosphorylation uncoupler activity
Species: Homo sapiens
Database: Gene Ontology annotations
Description: Enables the transfer of protons from mitochondrial intermembrane space into mitochondrial matrix, dissipating the proton gradient across the mitochondrial inner membrane established by the electron transport chain during the oxidative phosphorylation (proton leak). Proton leak uncouples the processes of electron transport/proton generation and ATP synthesis.
Identifier: GO:0017077
Parent terms: is a transmembrane transporter activity
Aspect: molecular function
Evidence codes: IBA biological aspect of ancestor; IDA direct assay; IEA electronic annotation; IMP mutant phenotype; ISS sequence or structural similarity; TAS traceable author statement

Genes annotated directly (5):
- SLC25A4 (solute carrier family 25 member 4): enables, ISS; IEA
- SLC25A5 (solute carrier family 25 member 5): enables, ISS; IEA
- UCP1 (uncoupling protein 1): enables, ISS; IBA; IEA
- UCP2 (uncoupling protein 2): enables, IBA
- UCP3 (uncoupling protein 3): enables, IMP PMID:21775425; IDA PMID:36114012; TAS PMID:9196039; IDA PMID:9305858

Shown not to apply (1):
- UCP3 : enables, IDA PMID:11707458
